microRNA set: GO0070857 regulation of bile acid biosynthetic process
Species: Homo sapiens
Database: miEAA, miRWalk GO mature

microRNAs (22):
hsa-let-7c-5p, hsa-miR-122-5p, hsa-miR-124-3p, hsa-miR-128-3p, hsa-miR-132-3p, hsa-miR-138-5p, hsa-miR-181a-5p, hsa-miR-181b-5p, hsa-miR-181c-5p, hsa-miR-192-5p, hsa-miR-199a-5p, hsa-miR-215-5p, hsa-miR-216a-5p, hsa-miR-217-5p, hsa-miR-331-3p, hsa-miR-335-5p, hsa-miR-34a-5p, hsa-miR-422a, hsa-miR-449a, hsa-miR-449b-5p, hsa-miR-9-5p, hsa-miR-92a-3p
